dna-templated transcription, elongation
Homo sapiens, Harmonizome dataset GO Biological Process Annotations 2015

The extension of an RNA molecule after transcription initiation and promoter clearance at a DNA-dependent RNA polymerase promoter by the addition of ribonucleotides catalyzed by an RNA polymerase. (Gene Ontology, GO_0006354)

Link: http://amigo.geneontology.org/amigo/term/GO:0006354
Set type: biological process

Genes (96):
ADRM1, CCNH, CCNT1, CCNT2, CDK7, CDK9, CRCP, CTDP1, ELL, ELL2, ELL3, ELOA, ELOB, ELOC, ELP1, ELP2, ELP3, ELP4, ENY2, ERCC2, ERCC3, ERCC6, GTF2A1, GTF2A2, GTF2B,
GTF2E1, GTF2E2, GTF2F1, GTF2F2, GTF2H1, GTF2H3, GTF2H4, GTF2H5, MNAT1, NCBP1, NCBP2, NELFA, NELFB, NELFCD, NELFE, POLR1A, POLR1B, POLR1C, POLR1D, POLR1E, POLR1F, POLR1G, POLR1H, POLR2A, POLR2B,
POLR2C, POLR2D, POLR2E, POLR2F, POLR2G, POLR2H, POLR2I, POLR2J, POLR2K, POLR2L, POLR3A, POLR3B, POLR3C, POLR3D, POLR3F, POLR3G, POLR3GL, POLR3H, POLR3K, SETD2, SSRP1, SUPT16H, SUPT4H1, SUPT5H, TAF1,
TAF10, TAF11, TAF12, TAF13, TAF1A, TAF1B, TAF1C, TAF1D, TAF1L, TAF2, TAF3, TAF4, TAF4B, TAF5, TAF6, TAF9, TAF9B, TBP, TCEA1, TCEA2, UBTF
